Organism: Homo sapiens
Source: miEAA, miRBase Seed family mature

microRNAs (1):
- hsa-miR-4320

microRNA set: GGAUUCU
